# TG(18:2(9Z,12Z)/22:0/20:3n6)

Organism: Homo sapiens
Source: Harmonizome dataset HMDB Metabolites of Enzymes
Set type: metabolite
Association: protein-metabolite associations by manual literature curation
Measurement: association by literature curation

Genes (34):
- P4HB (prolyl 4-hydroxylase subunit beta)
- PLB1 (phospholipase B1)
- LPL (lipoprotein lipase)
- MOGAT2 (monoacylglycerol O-acyltransferase 2)
- MTTP (microsomal triglyceride transfer protein)
- LIPC (lipase C, hepatic type)
- LIPG (lipase G, endothelial type)
- LIPE (lipase E, hormone sensitive type)
- SLC27A1 (solute carrier family 27 member 1)
- APOC3 (apolipoprotein C3)
- APOA1 (apolipoprotein A1)
- PNLIPRP2 (pancreatic lipase related protein 2 (gene/pseudogene))
- DGAT1 (diacylglycerol O-acyltransferase 1)
- CD36 (CD36 molecule (CD36 blood group))
- MOGAT1 (monoacylglycerol O-acyltransferase 1)
- CETP (cholesteryl ester transfer protein)
- LIPA (lipase A, lysosomal acid type)
- PNPLA3 (patatin like domain 3, 1-acylglycerol-3-phosphate O-acyltransferase)
- LIPF (lipase F, gastric type)
- MGLL (monoglyceride lipase)
- MOGAT3 (monoacylglycerol O-acyltransferase 3)
- APOB (apolipoprotein B)
- DGAT2 (diacylglycerol O-acyltransferase 2)
- PNLIP (pancreatic lipase)
- CPT1A (carnitine palmitoyltransferase 1A)
- PNLIPRP1 (pancreatic lipase related protein 1)
- APOA4 (apolipoprotein A4)
- CPT2 (carnitine palmitoyltransferase 2)
- PNPLA4 (patatin like domain 4, phospholipase and triacylglycerol lipase)
- APOE (apolipoprotein E)
- CES1 (carboxylesterase 1)
- CEL (carboxyl ester lipase)
- CPT1B (carnitine palmitoyltransferase 1B)
- APOA5 (apolipoprotein A5)

Link: http://www.hmdb.ca/metabolites/HMDB52474
